Organism: Homo sapiens
Source: MSigDB 2026.2.Hs, Human Phenotype Ontology

Members (5):
ABCB7, RPSA, STIM1, FADD, HMOX1

Gene list: HP_HOWELL_JOLLY_BODIES
Howell-Jolly bodies. Howell-Jolly bodies are small, intra-erythrocytic remnants of erythrocyte nuclei. These inclusions are solitary in each erythrocyte and strongly basophilic. These are often confused with overlying platelets, but can be distinguished by the presence of a halo around overlying platelets. [https://orcid.org/0000-0001-9969-8610, PMID:21250106, PMID:26331020]
Exact source: HP:0032550
